# ampullary nerve

Organism: Danio rerio
Source: Alliance of Genome Resources curated wild-type expression
Aspect: zebrafish anatomy

Nerve that is a branch of cranial nerve VIII and innervates the cristae ampullaris.

Genes expressed here (1):
- anos1a (anosmin 1a): (Adult, immunohistochemistry) PMID:17064968

Identifier: ZFA:0005144
Synonyms: ampullary nerves
Parent terms: is a nerve; part of cranial nerve VIII
